# PMC3146245__F2

Organism: Homo sapiens
Source: Harmonizome dataset PFOCR Pathway Figure Associations 2023
Set type: pathway

Genetic model for nuage assembly and piRNA pathway genes in mice (Pathway Figure Optical Character Recognition, )

Genes (7):
- MAEL (maelstrom spermatogenic transposon silencer)
- MOV10L1 (Mov10 like RNA helicase 1)
- TDRD1 (tudor domain containing 1)
- TDRD6 (tudor domain containing 6)
- TDRD7 (tudor domain containing 7)
- TDRD9 (tudor domain containing 9)
- WDR77 (WD repeat domain 77)

Study: PMC3146245
Link: https://pfocr.wikipathways.org/figures/PMC3146245__F2.html
